Disease: oral cavity cancer
Species: Homo sapiens
Database: Rat Genome Database disease ontology annotations
Description: A gastrointestinal system cancer that is located in the oral cavity.
Identifier: DOID:8618
Synonyms: malignant neoplasm of floor of mouth
Parent terms: is a gastrointestinal system cancer; is a Mouth Neoplasms
Child terms with annotated genes: oral cavity carcinoma in situ (1); oral squamous cell carcinoma (102); lip cancer (1); tongue cancer (47); salivary gland cancer (7)
Evidence codes: HEP high-throughput expression pattern; IAGP association of genotype and phenotype; IEP expression pattern; IMP mutant phenotype

Genes annotated directly (9):
- SOD3 (superoxide dismutase 3): IAGP PMID:23057317
- CYP2E1 (cytochrome P450 family 2 subfamily E member 1): IAGP PMID:16721740
- ADA (adenosine deaminase): IEP PMID:16120121
- SOX2 (SRY-box transcription factor 2): ameliorates, IMP PMID:30981761
- CYP1A1 (cytochrome P450 family 1 subfamily A member 1): IAGP PMID:17461521
- CHRNB4 (cholinergic receptor nicotinic beta 4 subunit): susceptibility, IAGP PMID:24505444
- GSTM1 (glutathione S-transferase mu 1): IAGP PMID:17418613; IAGP PMID:17461521; IAGP PMID:23057317
- CXCL8 (C-X-C motif chemokine ligand 8): HEP PMID:31452775
- GSTT1 (glutathione S-transferase theta 1): IAGP PMID:14735473; IAGP PMID:22594240

Further genes annotated to more specific terms (134):
- PLAU (plasminogen activator, urokinase)
- KMT2D (lysine methyltransferase 2D)
- FOSL2 (FOS like 2, AP-1 transcription factor subunit)
- MCPH1 (microcephalin 1)
- CCL2 (C-C motif chemokine ligand 2)
- BCL2L1 (BCL2 like 1)
- FANCI (FA complementation group I)
- BHLHE41 (basic helix-loop-helix family member e41)
- RELA (RELA proto-oncogene, NF-kB subunit)
- CDH1 (cadherin 1)
- FGFR4 (fibroblast growth factor receptor 4)
- ATM (ATM serine/threonine kinase)
- CYP24A1 (cytochrome P450 family 24 subfamily A member 1)
- SLC7A11 (solute carrier family 7 member 11)
- KDR (kinase insert domain receptor)
- AGAP2 (ArfGAP with GTPase domain, ankyrin repeat and PH domain 2)
- CALR (calreticulin)
- FANCF (FA complementation group F)
- PECAM1 (platelet and endothelial cell adhesion molecule 1)
- IL6 (interleukin 6)
- BRINP2 (BMP/retinoic acid inducible neural specific 2)
- SLC1A5 (solute carrier family 1 member 5)
- BIRC2 (baculoviral IAP repeat containing 2)
- SLC3A2 (solute carrier family 3 member 2)
- DDR1 (discoidin domain receptor tyrosine kinase 1)
- CHAF1B (chromatin assembly factor 1 subunit B)
- MAP2K4 (mitogen-activated protein kinase kinase 4)
- JUN (Jun proto-oncogene, AP-1 transcription factor subunit)
- VEGFA (vascular endothelial growth factor A)
- TTR (transthyretin)
- PRDX2 (peroxiredoxin 2)
- BIRC5 (baculoviral IAP repeat containing 5)
- CLPTM1L (CLPTM1 like)
- BARHL2 (BarH like homeobox 2)
- GON4L (gon-4 like)
- BTK (Bruton tyrosine kinase)
- SKP2 (S-phase kinase associated protein 2)
- MIR221 (microRNA 221)
- FOSB (FosB proto-oncogene, AP-1 transcription factor subunit)
- ANGPT2 (angiopoietin 2)
- CCR2 (C-C motif chemokine receptor 2)
- FANCL (FA complementation group L)
- MTHFR (methylenetetrahydrofolate reductase)
- NAIP (NLR family apoptosis inhibitory protein)
- WNT11 (Wnt family member 11)
- PTGIS (prostaglandin I2 synthase)
- GSK3B (glycogen synthase kinase 3 beta)
- EGFR (epidermal growth factor receptor)
- FANCM (FA complementation group M)
- TET2 (tet methylcytosine dioxygenase 2)
- FANCG (FA complementation group G)
- GJA1 (gap junction protein alpha 1)
- SERPINE1 (serpin family E member 1)
- MTUS1 (microtubule associated scaffold protein 1)
- HP (haptoglobin)
- ALDH1A1 (aldehyde dehydrogenase 1 family member A1)
- CA12 (carbonic anhydrase 12)
- IFNG (interferon gamma)
- PTPN13 (protein tyrosine phosphatase non-receptor type 13)
- GSTP1 (glutathione S-transferase pi 1)
- TERT (telomerase reverse transcriptase)
- IL1B (interleukin 1 beta)
- GPX4 (glutathione peroxidase 4)
- H2AX (H2A.X variant histone)
- AXIN1 (axin 1)
- DAXX (death domain associated protein)
- FUBP1 (far upstream element binding protein 1)
- TP53 (tumor protein p53)
- CTNND1 (catenin delta 1)
- FOSL1 (FOS like 1, AP-1 transcription factor subunit)
- GAPDH (glyceraldehyde-3-phosphate dehydrogenase)
- ADIPOQ (adiponectin, C1Q and collagen domain containing)
- ABL1 (ABL proto-oncogene 1, non-receptor tyrosine kinase)
- ATP6V1C1 (ATPase H+ transporting V1 subunit C1)
- CAMK2N1 (calcium/calmodulin dependent protein kinase II inhibitor 1)
- CERS1 (ceramide synthase 1)
- FLT3 (fms related receptor tyrosine kinase 3)
- PLCG1 (phospholipase C gamma 1)
- MET (MET proto-oncogene, receptor tyrosine kinase)
- PTGS1 (prostaglandin-endoperoxide synthase 1)
- FOS (Fos proto-oncogene, AP-1 transcription factor subunit)
- FAT1 (FAT atypical cadherin 1)
- JAK3 (Janus kinase 3)
- CAV2 (caveolin 2)
- ERBB4 (erb-b2 receptor tyrosine kinase 4)
- RAD21 (RAD21 cohesin complex component)
- BST2 (bone marrow stromal cell antigen 2)
- DNMT3B (DNA methyltransferase 3 beta)
- DDR2 (discoidin domain receptor tyrosine kinase 2)
- TNF (tumor necrosis factor)
- GPX1 (glutathione peroxidase 1)
- CDC73 (cell division cycle 73)
- CDKN1A (cyclin dependent kinase inhibitor 1A)
- AZGP1 (alpha-2-glycoprotein 1, zinc-binding)
- MIR585 (microRNA 585)
- EFNB2 (ephrin B2)
- BUB1B (BUB1 mitotic checkpoint serine/threonine kinase B)
- HES1 (hes family bHLH transcription factor 1)
- BRINP3 (BMP/retinoic acid inducible neural specific 3)
- SLC7A5 (solute carrier family 7 member 5)
- ARID2 (AT-rich interaction domain 2)
- DOCK6 (dedicator of cytokinesis 6)
- CBX2 (chromobox 2)
- MIR31 (microRNA 31)
- MIR20A (microRNA 20a)
- ERBB2 (erb-b2 receptor tyrosine kinase 2)
- CCND1 (cyclin D1)
- IL13RA2 (interleukin 13 receptor subunit alpha 2)
- BIRC3 (baculoviral IAP repeat containing 3)
- HGF (hepatocyte growth factor)
- IL33R (interleukin 33 receptor)
- IL33 (interleukin 33)
- PTEN (phosphatase and tensin homolog)
- NOTCH1 (notch receptor 1)
- MIR222 (microRNA 222)
- FGFR3 (fibroblast growth factor receptor 3)
- ARPC1B (actin related protein 2/3 complex subunit 1B)
- MIR187 (microRNA 187)
- UCHL1 (ubiquitin C-terminal hydrolase L1)
- IL10 (interleukin 10)
- MIR155 (microRNA 155)
- PIK3R1 (phosphoinositide-3-kinase regulatory subunit 1)
- AXIN2 (axin 2)
- JUNB (JunB proto-oncogene, AP-1 transcription factor subunit)
- MMP9 (matrix metallopeptidase 9)
- IL2 (interleukin 2)
- FANCB (FA complementation group B)
- ERBB3 (erb-b2 receptor tyrosine kinase 3)
- NUF2 (NUF2 component of NDC80 kinetochore complex)
- JUND (JunD proto-oncogene, AP-1 transcription factor subunit)
- BCL2 (BCL2 apoptosis regulator)
- FANCC (FA complementation group C)
- EZH2 (enhancer of zeste 2 polycomb repressive complex 2 subunit)
- ANGPT1 (angiopoietin 1)
